Gene list: Mouse Motor Cortex-cluster-Pvalb+ Calb1+ GABAergic Neuron 1
Species: Mus musculus
Database: Enrichr library Azimuth 2023
Set type: marker genes of a cell type
Resource: https://azimuth.hubmapconsortium.org/

Genes (9):
- Calb1 (calbindin 1)
- Gm32647 (predicted gene, 32647)
- Mbp (myelin basic protein)
- Npy (neuropeptide Y)
- Prr5l (proline rich 5 like)
- Pvalb (parvalbumin)
- Spp1 (secreted phosphoprotein 1)
- St18 (suppression of tumorigenicity 18)
- Trpc6 (transient receptor potential cation channel, subfamily C, member 6)
